Organism: Homo sapiens
Source: Enrichr library Rummagene transcription factors
Set type: gene sets mined from supplementary tables of open-access papers
Resource: https://rummagene.com/

Genes (204):
ARF4, TXN, PSMB1, ASCL2, LBR, GALT, DCK, ACP3, MAGEA1, ELK1, NRAS, CEACAM7, ITGB1, ACAD10, ISG20, ACOX1, RPL22, IRF2, CD79B, TERT, NEFM, PRKDC, MAGEA11, PPP1R7, IL11RA,
ID3, PKP1, VAMP2, ATP1A2, POLB, PSG3, FOXM1, IFRD2, ALDH2, PDHA1, MAGEA3, SRD5A1, NBN, MAGEA6, EIF4A1, TGFB3, HNRNPA1, ACADM, CHRNB1, SERPINE1, IMPA2, CR2, PSG7, OCA2, CXCL1,
SLBP, UROD, CSTB, GSTP1, TCF12, GAL, POLD2, SLC4A2, ACHE, PTEN, PSG9, HMBS, HSD11B2, CST5, PTMA, CD63, NTN3, LTB, AHSG, PLA2G4A, SLC19A1, STMN1, MAGEA9, TGFBR1, AEBP1,
UBA52, PER1, CEBPA, PSG8, CASP8, PAICS, UCP3, IRF3, RPS6, NR1D1, BCL3, MAGEA10, IL13, CEACAM6, JUNB, BAX, BCL2, EPHX1, MAGEA12, AMPD3, STAT6, JUN, COL4A2, LMNA, E2F1,
HIF1A, TGFB1, APP, UCP1, EIF5A2, MET, TGFB2, TPM2, CEACAM1, INSR, CEACAM5, ICAM1, CLNS1A, NIT1, MYBL2, PSG1, BBC3, CXCL2, RABGAP1L, BSG, COL4A1, HERPUD1, ZNF146, AKAP1, SIM2,
SYNGR2, CXCL3, MCL1, PEX3, FXN, PSG4, FUT1, AKR1A1, APC, HNRNPA2B1, HNRNPDL, QDPR, MAN2A2, NTHL1, MCM7, PRTN3, FECH, MAGEA8, TFRC, CLCN6, HNRNPA1L3, FPGS, ID2, THRA, HMGN2,
MPO, MEN1, AMD1, CLDND1, HNRNPA1L2, RNASEH2A, VHL, MAGEA4, PSG6, NAB2, EIF4E, TCIRG1, HSPA8, RPL27A, TOP1, BRCA2, DKC1, HMOX1, NHERF2, CTSF, WT1, HSPD1, ACO2, NME1, RBM3,
MUC1, SLC2A4, IL2, MAGEA2, HSPE1, ITGA6, GPR4, MAGEA9B, EPB42, MSN, PPID, ATF4, ETS2, MAGEA2B, CCKBR, PHB1, GSK3B, FGFR4, MDM2, HOXD13, ENO1, ARF1, RPL13A, CASP9, INSM1,
ACTG1, RPL19, CFDP1, RARA

Gene list: PMC9174882-EMMM-14-e15816-s004.xlsx-MYC GeneSigs-FERNANDEZ BOUND BY MYC MYC
Study: PMC9174882
